Organism: Homo sapiens
Source: Enrichr library Jensen COMPARTMENTS
Set type: proteins located in a subcellular compartment
Resource: http://compartments.jensenlab.org/

Genes (9):
- FMN1 (formin 1)
- CETN3 (centrin 3)
- YIPF1 (Yip1 domain family member 1)
- CDC42 (cell division cycle 42)
- ANLN (anillin, actin binding protein)
- NIM1K (NIM1 serine/threonine protein kinase)
- PGK1 (phosphoglycerate kinase 1)
- FBXW7 (F-box and WD repeat domain containing 7)
- SEPTIN7 (septin 7)

Gene set: Septin collar
